Relations of Homo sapiens PAF1 in curated interaction databases, through Pathway Commons

PAF1 interacts with ACACA (IntAct/BioGRID) [PMID 24981860]; AFF4 (BioGRID) [PMID 35831314]; AGO2 (BioGRID) [PMID 26902284]; AGO4 (BioGRID) [PMID 33961781]; AP3B1 (BioGRID) [PMID 35831314]; APEX1 (BioGRID) [PMID 34079125]; ARFGEF2 (BioGRID) [PMID 22863883]; ARL4C (IntAct/BioGRID) [PMID 28514442, 33961781]; ATF1 (BioGRID) [PMID 29884807, 35271311]; ATP1B3 (IntAct/BioGRID) [PMID 24981860]; ATP5PF (IntAct/BioGRID) [PMID 24981860]; ATRX (BioGRID) [PMID 34780483]; BAP1 (BioGRID) [PMID 35446349]; BCAR1 (BioGRID) [PMID 33001583]; BMX (IntAct/BioGRID) [PMID 31980649]; BRD4 (BioGRID) [PMID 32416067, 33567268]; C9orf78 (BioGRID) [PMID 35241646]; CAB39L (IntAct/BioGRID) [PMID 24981860]; CCNK (IntAct/DIP) [PMID 26659056]; CCNT1 (IntAct/DIP) [PMID 26659056]; CDC7 (BioGRID) [PMID 26344197]; CDC73 (IntAct/DIP/BioGRID) [PMID 15632063, 15923622, 16024656, 18469135, 19136632, 19410543 and 15 more]; CDK11B (BioGRID) [PMID 35831314]; CDK12 (IntAct/DIP) [PMID 26659056]; CDK8 (IntAct/BioGRID) [PMID 29568061].
PAF1 interacts with CDK9 (IntAct/DIP/BioGRID) [PMID 21873227, 24837678, 26659056]; CHAF1A (BioGRID) [PMID 21209461]; CHD1 (BioGRID) [PMID 22046413, 26344197]; CHD2 (BioGRID) [PMID 26344197]; CHD4 (BioGRID) [PMID 28977666]; CHUK (BioGRID) [PMID 22863883]; CIAO1 (BioGRID) [PMID 23891004, 37689310]; CIC (BioGRID) [PMID 29844126]; CIT (BioGRID) [PMID 31586073]; COIL (BioGRID) [PMID 34079125]; COX5A (IntAct/BioGRID) [PMID 24981860]; COX7A2 (IntAct/BioGRID) [PMID 24981860]; CPSF1 (DIP) [PMID 19136632]; CPSF2 (DIP) [PMID 19136632]; CPSF3 (DIP) [PMID 19136632]; CPSF6 (BioGRID) [PMID 35271311]; CSNK1G2 (IntAct/BioGRID) [PMID 32707033]; CSNK2A1 (BioGRID) [PMID 22939629]; CSNK2A2 (IntAct/BioGRID) [PMID 22939629, 32707033]; CSNK2B (BioGRID) [PMID 35271311]; CSTF2 (DIP) [PMID 19136632]; CSTF3 (DIP) [PMID 19136632]; CTR9 (IntAct/DIP/BioGRID) [PMID 15923622, 16024656, 18469135, 19136632, 19410543, 20178742 and 11 more]; CYB5R3 (IntAct/BioGRID) [PMID 24981860]; DCAF12 (BioGRID) [PMID 37689310].
PAF1 interacts with DCTN3 (BioGRID) [PMID 33961781]; DDX23 (BioGRID) [PMID 34079125]; DHX8 (BioGRID) [PMID 34079125]; DNAJC6 (BioGRID) [PMID 33957083]; DNMT3A (BioGRID) [PMID 21406692]; DNMT3B (BioGRID) [PMID 21406692]; ECH1 (IntAct/BioGRID) [PMID 24981860]; EEF1AKMT3 (BioGRID) [PMID 33961781]; EFTUD2 (BioGRID) [PMID 28515276]; ELOA (BioGRID) [PMID 33298525]; EMC2 (BioGRID) [PMID 27342126]; ENO1 (IntAct/BioGRID) [PMID 23414517]; EP300 (BioGRID) [PMID 33742100]; ERCC6 (BioGRID) [PMID 31722399]; ESR2 (BioGRID) [PMID 29509190]; FBXO32 (BioGRID) [PMID 33462405]; FBXW7 (BioGRID) [PMID 33658012]; FIP1L1 (DIP) [PMID 19136632]; FTSJ3 (BioGRID) [PMID 35831314]; FUS (BioGRID) [PMID 29884807, 35271311]; FXR2 (IntAct/BioGRID) [PMID 21516116, 25416956]; GRB10 (IntAct/BioGRID) [PMID 31980649]; H1-1 (BioGRID) [PMID 24360965]; H1-2 (BioGRID) [PMID 24360965]; H2BC11 (IntAct/BioGRID) [PMID 24981860].
PAF1 interacts with H2BC21 (BioGRID) [PMID 35271311]; H3C1 (BioGRID) [PMID 22451921]; H3C10 (BioGRID) [PMID 22451921]; H3C11 (BioGRID) [PMID 22451921]; H3C12 (BioGRID) [PMID 22451921]; H3C2 (BioGRID) [PMID 22451921]; H3C3 (BioGRID) [PMID 22451921]; H3C4 (BioGRID) [PMID 22451921]; H3C6 (BioGRID) [PMID 22451921]; H3C7 (BioGRID) [PMID 22451921]; H3C8 (BioGRID) [PMID 22451921]; H4C1 (BioGRID) [PMID 30804502]; H4C11 (BioGRID) [PMID 30804502]; H4C12 (BioGRID) [PMID 30804502]; H4C13 (BioGRID) [PMID 30804502]; H4C14 (BioGRID) [PMID 30804502]; H4C15 (BioGRID) [PMID 30804502]; H4C16 (BioGRID) [PMID 30804502]; H4C2 (BioGRID) [PMID 30804502]; H4C3 (BioGRID) [PMID 30804502]; H4C4 (BioGRID) [PMID 30804502]; H4C5 (BioGRID) [PMID 30804502]; H4C6 (BioGRID) [PMID 30804502]; H4C8 (BioGRID) [PMID 30804502]; H4C9 (BioGRID) [PMID 30804502].
PAF1 interacts with HMGB1 (IntAct/BioGRID) [PMID 29721183]; HNF4A (BIND) [PMID 14988562]; HNRNPCL2 (BioGRID) [PMID 33961781]; HNRNPLL (IntAct/BioGRID) [PMID 28514442]; HSPA14 (BioGRID) [PMID 22939629]; HSPB1 (IntAct/BioGRID) [PMID 25277244]; HTATSF1 (BioGRID) [PMID 35831314]; IFI16 (BioGRID) [PMID 25693804]; IWS1 (BioGRID) [PMID 35831314]; KAT8 (BioGRID) [PMID 24837678]; KMT2A (IntAct/BioGRID) [PMID 20541477]; LARP7 (BioGRID) [PMID 29845934]; LEO1 (IntAct/DIP/BioGRID) [PMID 15632063, 15923622, 16024656, 18469135, 19136632, 19410543 and 11 more]; LIN28A (IntAct) [PMID 34816099]; LINC-PINT (IntAct) [PMID 30367041]; LRRK2 (IntAct) [PMID 31046837]; MCCC1 (IntAct/BioGRID) [PMID 24981860]; MCCC2 (IntAct/BioGRID) [PMID 24981860]; MDC1 (BioGRID) [PMID 22990118]; MECOM (BioGRID) [PMID 30462309]; MLLT1 (BioGRID) [PMID 21873227, 25921070, 35831314]; MLLT3 (IntAct/BioGRID) [PMID 20541477, 21873227]; MMGT1 (BioGRID) [PMID 27342126]; MSL1 (BioGRID) [PMID 24837678]; MSL2 (BioGRID) [PMID 24837678].
PAF1 interacts with MSL3 (BioGRID) [PMID 24837678]; MYC (BioGRID) [PMID 30415952, 36424410]; MYH14 (BioGRID) [PMID 22863883]; MYLIP (IntAct/BioGRID) [PMID 28514442, 33961781]; NAA40 (BioGRID) [PMID 33916271]; NEUROG3 (BioGRID) [PMID 33961781]; NOLC1 (BioGRID) [PMID 35831314]; NOP56 (BioGRID) [PMID 34079125]; NR2C2 (BioGRID) [PMID 30463901]; NR2F6 (IntAct) [PMID 20195357]; NTRK1 (BioGRID) [PMID 25921289]; NUAK1 (IntAct/BioGRID) [PMID 32707033]; NUP43 (BioGRID) [PMID 37689310]; NUP98 (BioGRID) [PMID 22863883]; NUPR1 (BioGRID) [PMID 32780723]; PARP1 (BioGRID) [PMID 34079125, 35013556]; PC (IntAct/BioGRID) [PMID 24981860]; PCCA (IntAct/BioGRID) [PMID 24981860]; PCCB (IntAct/BioGRID) [PMID 24981860]; PGRMC1 (IntAct/BioGRID) [PMID 24981860]; PHB1 (IntAct/BioGRID) [PMID 24981860]; PLEKHA4 (BioGRID) [PMID 31091453]; PML (BioGRID) [PMID 34570619]; POLR1E (BioGRID) [PMID 34079125]; POLR1G (BioGRID) [PMID 34079125].
PAF1 interacts with POLR2A (IntAct/DIP/BioGRID) [PMID 15923622, 16024656, 16491129, 20178742, 24360965, 24837678 and 1 more]; POLR2F (IntAct/BioGRID) [PMID 20178742, 35271311]; POLR2G (IntAct/BioGRID) [PMID 26496610]; PPP1CC (BioGRID) [PMID 30344098]; PRKN (BioGRID) [PMID 35256949, 35509820]; PRNP (BioGRID) [PMID 36543142]; PSMA3 (BioGRID) [PMID 22079093]; PTPN11 (IntAct/BioGRID) [PMID 21726809, 27880917]; PTPN6 (BioGRID) [PMID 35938192]; PXK (BioGRID) [PMID 33961781]; PYHIN1 (BioGRID) [PMID 28077445]; RBPJ (BioGRID) [PMID 36129980]; RCCD1 (BioGRID) [PMID 24981860]; RECQL4 (BioGRID) [PMID 29229926]; RIPK4 (IntAct/BioGRID) [PMID 26972000]; RNF20 (IntAct/BioGRID) [PMID 16307923, 24837678]; RNF40 (BioGRID) [PMID 24837678]; RPL31 (BioGRID) [PMID 34079125]; RPS6 (BioGRID) [PMID 33961781]; RTF1 (IntAct/BioGRID) [PMID 16024656, 18469135, 19410543, 20178742, 22939629, 24981860 and 2 more]; SENP3 (BioGRID) [PMID 33961781]; SERBP1 (BioGRID) [PMID 33961781]; SERINC2 (BioGRID) [PMID 33961781]; SGO1 (BioGRID) [PMID 33961781]; SKIC2 (BioGRID) [PMID 24981860].
PAF1 interacts with SKIC3 (IntAct/BioGRID) [PMID 16024656, 24981860]; SKIC8 (IntAct/BioGRID) [PMID 16024656, 19410543, 20178742, 20305087, 22451921, 24981860 and 3 more]; SLX4 (BioGRID) [PMID 37071664]; SNRNP40 (BioGRID) [PMID 37689310]; SNRPA (BioGRID) [PMID 35271311]; SNRPB (BioGRID) [PMID 35271311]; SNRPC (BioGRID) [PMID 35271311]; SNRPF (BioGRID) [PMID 35271311]; SOX2 (IntAct/BioGRID) [PMID 23667531]; SRP9 (BioGRID) [PMID 35271311]; SRRM1 (BioGRID) [PMID 26344197]; SSB (BioGRID) [PMID 35271311]; SSRP1 (BioGRID) [PMID 22939629, 26344197, 35271311]; STAU1 (BioGRID) [PMID 36232890]; SUMO2 (BioGRID) [PMID 32786267]; SUPT16H (BioGRID) [PMID 16713563, 22939629, 24357716, 26344197]; SUPT5H (IntAct/BioGRID) [PMID 26344197, 26496610, 35271311]; SYMPK (DIP) [PMID 19136632]; SYT2 (BioGRID) [PMID 33961781]; TCEA1 (IntAct/BioGRID) [PMID 20178742, 21596312]; TCOF1 (BioGRID) [PMID 35831314]; TERF2IP (BioGRID) [PMID 34079125]; TES (BioGRID) [PMID 28378594]; TIPARP (BioGRID) [PMID 35439318]; TOP1 (BioGRID) [PMID 35271311].
PAF1 interacts with TRIM67 (BioGRID) [PMID 36215168]; TTC33 (BioGRID) [PMID 24981860]; TULP2 (IntAct/BioGRID) [PMID 28514442, 33961781]; TULP3 (IntAct/BioGRID) [PMID 23414517]; UBE2E1 (IntAct/BioGRID) [PMID 16307923]; URI1 (IntAct) [PMID 15923622]; VDAC1 (IntAct/BioGRID) [PMID 24981860]; XPO1 (BioGRID) [PMID 26673895]; XRCC5 (BioGRID) [PMID 22939629]; YAF2 (IntAct/BioGRID) [PMID 28514442, 33961781]; ZC3H4 (BioGRID) [PMID 22939629]; ZNF330 (BioGRID) [PMID 34079125]; ZRANB1 (BioGRID) [PMID 35944360]; ZRANB2 (BioGRID) [PMID 35831314].
PAF1 is in a complex with CDC73 (IntAct/CORUM) [PMID 14681455, 16307923, 20178742, 33811920]; CTR9 (IntAct/CORUM) [PMID 14681455, 16307923, 20178742, 33811920]; LEO1 (IntAct/CORUM) [PMID 14681455, 16307923, 20178742, 33811920]; RTF1 (IntAct) [PMID 14681455, 20178742, 33811920]; SKIC8 (IntAct/CORUM) [PMID 14681455, 16307923, 20178742, 33811920].